Disease: combined oxidative phosphorylation deficiency 15
Species: Xenopus laevis
Database: Alliance of Genome Resources disease annotations
Description: A combined oxidative phosphorylation deficiency that has material basis in homozygous or compound heterozygous mutation] in the MTFMT gene on chromosome 15q22.31.
Identifier: DOID:0111491
Synonyms: COMBINED OXIDATIVE PHOSPHORYLATION DEFECT TYPE 15; COXPD15
Parent terms: is a autosomal recessive disease; is a combined oxidative phosphorylation deficiency
Evidence codes: IEA electronic annotation

Associated genes (1):
- mtfmt.L (mitochondrial methionyl-tRNA formyltransferase L homeolog): implicated via orthology, IEA based on MTFMT (Hsa)
